# homocystinuria

Organism: Homo sapiens
Source: Harmonizome dataset HPO Gene-Disease Associations
Set type: phenotype
Association: gene-phenotype associations by mapping disease genes to disease phenotypes
Measurement: association by data aggregation

An amino acid metabolic disorder that involves an accumulation of homocysteine in the serum and an increased excretion of homocysteine in the urine. (Human Disease Ontology, DOID_9263)

Genes (9):
- MMACHC (metabolism of cobalamin associated C)
- MTRR (5-methyltetrahydrofolate-homocysteine methyltransferase reductase)
- CBS (cystathionine beta-synthase)
- HCFC1 (host cell factor C1)
- MMADHC (metabolism of cobalamin associated D)
- ABCD4 (ATP binding cassette subfamily D member 4)
- MTR (5-methyltetrahydrofolate-homocysteine methyltransferase)
- LMBRD1 (LMBR1 domain containing 1)
- MTHFR (methylenetetrahydrofolate reductase)

Link: http://compbio.charite.de/hpoweb/showterm?id=HP:0002156
